PE(22:5(7Z,10Z,13Z,16Z,19Z)/24:1(15Z))
Homo sapiens, Harmonizome dataset HMDB Metabolites of Enzymes

Link: http://www.hmdb.ca/metabolites/HMDB09674
Set type: metabolite
Association: protein-metabolite associations by manual literature curation
Measurement: association by literature curation

Genes (42):
ATP8A2 PLA2G4B ATP10B PLSCR1 PLA2G2D CEPT1 PEBP1 ATP11B ATP11C PLD2 PLSCR4 PLSCR5 PLA2G6 ATP8B1 ATP8B3 ATP10D PLD1 ATP8B4 PLSCR3 PLA2G10 PLA2G5 ATP8B2 SELENOI PLA2G12B NAPEPLD
PLTP ATP9A PLD3 ATP10A PEMT PLA2G2E PLSCR2 ABHD4 PLA2G3 ATP8A1 PLA2G2F PLA2G4A PLD4 PISD PEBP4 PLA2G1B ATP11A
